Organism: Bos taurus
Source: Gene Ontology annotations
Aspect: molecular function
Evidence codes: IEA electronic annotation; IMP mutant phenotype

Genes annotated directly (1):
- SLC19A1 (solute carrier family 19 member 1): enables, IMP (occurs in retinal pigment epithelial cell) PMID:10787414; IEA

GO term: folate:monoatomic anion antiporter activity
Enables the transfer of a solute or solutes from one side of a membrane to the other according to the reaction: Folate derivative (out) + anion (in) = folate derivative (in) + anion (out). The Reduced Folate Carrier (RCF(SLC19A1) acts by an antiport mechanism. RCF carries several folate derivatives: MTX, PMX, ratitrexed, pralatrexate, 5-methyl THF, and 5-formyl THF.
Identifier: GO:0008518
Parent terms: is a monoatomic anion transmembrane transporter activity; is a folic acid transmembrane transporter activity; is a antiporter activity
